Cryptogenic Tonic-Clonic Epilepsy
Homo sapiens, DisGeNET, curated associations

UMLS: C0751117
Class: Disease or Syndrome

Associated genes (10):
- BCHE (butyrylcholinesterase): score 0.30; CTD; 1 papers
- BDNF (brain derived neurotrophic factor): score 0.30; CTD; 1 papers
- CYP2D6 (cytochrome P450 family 2 subfamily D member 6 (gene/pseudogene)): score 0.30; CTD; 1 papers
- HBEGF (heparin binding EGF like growth factor): score 0.30; CTD; 1 papers
- FGF2 (fibroblast growth factor 2): score 0.30; CTD; 1 papers
- NGF (nerve growth factor): score 0.30; CTD; 1 papers
- NTF3 (neurotrophin 3): score 0.30; CTD; 1 papers
- OXT (oxytocin/neurophysin I prepropeptide): score 0.30; CTD; 2 papers
- POMC (proopiomelanocortin): score 0.30; CTD; 1 papers
- NES (nestin): score 0.30; CTD; 1 papers
